# BRSK1 (BR serine/threonine kinase 1)

Organism: Homo sapiens
Source: KEA3, PhosD.All library
Content: substrates predicted by PhosD

Predicted substrates (8):
TUBA1A, TUBA1B, TUBA1C, TUBA4A, TUBB, TUBB1, TUBB4B, TUBG1
